MAP4K4 (mitogen-activated protein kinase kinase kinase kinase 4)
Homo sapiens, KEA3, PhosphoSitePlus 2021 library

Content: substrates from PhosphoSitePlus

Substrates (5):
RDX, LATS1, EZR, MSN, SMAD1
